GO term: regulation of acetylcholine secretion, neurotransmission
Species: Caenorhabditis elegans
Database: Gene Ontology annotations
Description: Any process that modulates the frequency, rate or extent of the regulated release of acetylcholine.
Identifier: GO:0014056
Parent terms: is a regulation of synaptic transmission, cholinergic; is a regulation of neurotransmitter secretion; is a regulation of amine transport
Regulates: regulates acetylcholine secretion, neurotransmission
Child terms with annotated genes: positive regulation of acetylcholine secretion, neurotransmission (9)
Aspect: biological process
Evidence codes: IGI genetic interaction

Genes annotated directly (1):
- mef-2 (MEF2 transcription factor homolog): involved in, IGI with mir-1 PMID:18510933

Further genes annotated to more specific terms (9):
aex-1, aex-3, egl-21, egl-3, egl-8, gar-3, rho-1, sphk-1, unc-29
